Organism: Homo sapiens
Source: DisGeNET, all sources
Class: Congenital Abnormality

Score 0.3 or more (1):
BNC2

Score 0.1 to 0.3 (5):
CHRM3, FGFR2, IGF2, SRCAP, H19

Score below 0.1, mostly text-mined (20):
ACE, REN, ACE2, AGT, AGTR1, AMBP, ANGPT1, ANGPT2, ATM, B2M, BMP7, VPS51, CXCL8, SLC3A1, TM7SF2, HBHR, SLC33A1, SMIM10L2A, SMIM10L2B, PGR-AS1

Disease: Congenital posterior urethral valves
UMLS: C0238506
